Organism: Homo sapiens
Source: DISEASES (Jensen lab), knowledge channel; confidence from 1 to 5

Genes annotated directly (2):
- BMPR2 (bone morphogenetic protein receptor type 2): confidence 5, MedlinePlus
- EIF2AK4 (eukaryotic translation initiation factor 2 alpha kinase 4): confidence 5, MedlinePlus

Term: pulmonary venoocclusive disease
A pulmonary hypertension that is characterized by pulmonary venous constriction or occlusion, resulting in pulmonary hypertension.
Identifier: DOID:5453
Synonyms: pulmonary veno-occlusive disease; pulmonary veno-occlusive diseases; pulmonary venoocclusive diseases; PVOD
Parent terms: is a pulmonary hypertension
